Organism: Rattus norvegicus
Source: Gene Ontology annotations
Aspect: molecular function
Evidence codes: IEA electronic annotation; ISO sequence orthology

Genes annotated directly (3):
- Hpd (4-hydroxyphenylpyruvate dioxygenase): enables, IEA
- Hpdl (4-hydroxyphenylpyruvate dioxygenase-like): enables, IEA
- Ptgs2 (prostaglandin-endoperoxide synthase 2): enables, ISO

Further genes annotated to more specific terms (24):
- Alox12 (arachidonate 12-lipoxygenase, 12S type)
- Ado (2-aminoethanethiol dioxygenase)
- Bco1 (beta-carotene oxygenase 1)
- Alox5 (arachidonate 5-lipoxygenase)
- Ido1 (indoleamine 2,3-dioxygenase 1)
- Alox12b (arachidonate 12-lipoxygenase, 12R type)
- Cdo1 (cysteine dioxygenase type 1)
- Alox5ap (arachidonate 5-lipoxygenase activating protein)
- Pir (pirin)
- Ido2 (indoleamine 2,3-dioxygenase 2)
- Adi1 (acireductone dioxygenase 1)
- Ethe1 (ETHE1, persulfide dioxygenase)
- Haao (3-hydroxyanthranilate 3,4-dioxygenase)
- Ptgs1 (prostaglandin-endoperoxide synthase 1)
- Alox15b (arachidonate 15-lipoxygenase, type B)
- Hgd (homogentisate 1, 2-dioxygenase)
- Rpe65 (retinoid isomerohydrolase RPE65)
- Miox (myo-inositol oxygenase)
- Tdo2 (tryptophan 2,3-dioxygenase)
- Bco2 (beta-carotene oxygenase 2)
- Aloxe3 (arachidonate epidermal lipoxygenase 3)
- Tmlhe (trimethyllysine hydroxylase, epsilon)
- Alox12e (arachidonate 12-lipoxygenase, epidermal)
- Alox15 (arachidonate 15-lipoxygenase)

GO term: oxidoreductase activity, acting on single donors with incorporation of molecular oxygen
Catalysis of an oxidation-reduction (redox) reaction in which hydrogen or electrons are transferred from one donor, and molecular oxygen is incorporated into a donor.
Identifier: GO:0016701
Parent terms: is a oxidoreductase activity
Child terms with annotated genes: oxidoreductase activity, acting on single donors with incorporation of molecular oxygen, incorporation of two atoms of oxygen (26); inositol oxygenase activity (1)
